abnormal nuchal region morphology
Mus musculus, Mouse Genome Informatics, Mammalian Phenotype annotations of single-gene genotypes

any structural anomaly of the posterior region of the neck, including the suboccipital region

Identifier: MP:0012723
Synonyms: abnormal posterior cervical region morphology; abnormal posterior neck region; abnormal regio cervicalis posterior morphology; abnormal regio nuchalis morphology; abnromal regio colli posterior morphology
Parent terms: is a abnormal neck morphology
Child terms with annotated genes: nuchal edema (9)

Genes whose perturbation gives this phenotype (1):
- Akap13 (A kinase anchor protein 13): Akap13<tm1Segj>/Akap13<tm1Segj> PMID:20139090

Further genes annotated to more specific terms (9):
- Nprl3 (nitrogen permease regulator-like 3)
- Mymx (myomixer, myoblast fusion factor)
- cerbo
- zoef
- Cdk13 (cyclin dependent kinase 13)
- nevo
- Svep1 (sushi, von Willebrand factor type A, EGF and pentraxin domain containing 1)
- Casz1 (castor zinc finger 1)
- Adam17 (a disintegrin and metallopeptidase domain 17)
